ZNF17 (zinc finger protein 17)
Homo sapiens, ChEA3 tissue library, muscle

Content: genes co-expressed with the factor in samples of this tissue

Co-expressed genes (300):
ZNF680, HECTD1, CDKAL1, ZNF573, ZNF808, ANKAR, PTPN4, CEP350, ZNF790, SNX13, TTC21B, KLHL24, MRPS30, UBE3A, PCMTD1, UBR2, ZFX, VPS13A, N4BP2L2, ROCK2, PRKAA2, KANSL1L, PCM1, ZNF780B, SPPL2A,
MED13, FBXW7, USP15, HERC1, IKZF2, TCP11L2, MBNL1, TDRD3, SP4, TOGARAM1, ZNF772, ZNF510, ZNF44, ZNF543, WDR7, VPS13C, ANO5, ATP8A1, PIAS2, FNIP1, USP47, CEP85L, ZNF548, CLASP2, LNPEP,
AKAP9, ACOX1, KRIT1, USP24, RALGAPA1, ZNF594, NEK10, GCFC2, USF3, ZBTB44, PEX13, APPL1, B3GALNT2, APC, BRD10, VCPIP1, PPP1R3A, DMD, AC096949.1, SIM1, ZNF776, RMND5A, SLCO5A1, TNKS2, PYGO1,
JAK2, FAM185A, ZNF283, ZXDA, ZNF658, RBL1, ZC3H6, ARK2N, PRKG1, GPATCH2L, ZNF407, BRWD1, ZC3H12C, ATG2B, ZNF782, MLH3, ADAM20, SAR1B, DPH6, ZNF33A, HIPK3, MAP2K6, DPP8, METTL25, UBR3,
BLTP1, SYNJ2BP, CUL5, HCFC2, CACUL1, SIX4, GPBP1L1, DYRK1A, ZBTB20, ZNF615, PPM1A, F8, RP11-213G2.3, ZYG11B, RB1CC1, MYO9A, KCNJ2, VPS13D, MIA2, BIRC6, ELK4, GIGYF2, ZNF248, PDE4DIP, VEZT,
MTPAP, ICE2, IBTK, RP11-176H8.1, PPP6R3, NEK4, CMYA5, ZNF252P, AC006994.1, ERBIN, OMA1, ZNF721, PKD2L2, EXOC6, FASTKD2, ZNF91, UBR1, SCAF8, PPP2R3A, ARMC8, RP11-18B3.2, DPY19L1P1, ZNF181, LTN1, ELF2,
KPNA4, VWA8, NR1D2, ZNF234, FBXL4, FANCM, KLHL8, VPS8, ETFBKMT, SALL4P7, MORC3, RICTOR, C14orf39, ATG14, HOOK3, RIF1, REV1, FAABTP, SMAD4, KIF1B, IDE, ZNF844, CENPC, TMEM14EP, SPG11,
USP13, PLCL2, ABCA5, ASH1L, OPA1, GIN1, AGBL1, NHLRC2, CCDC66, CPED1, ABCB4, CH17-472G23.4, SRMP2, GOLGA4, PEX1, CLASP1, TRIP11, FGD4, TAS2R30, ATP8A2P2, ESR1, CCDC7, RPS6KA3, CTD-2540L5.9, ZCCHC4,
FGGY, PTPRQ, KIAA0408, DDI2, USP25, LNPK, SPAG9, CNST, NEB, TPP2, DIAPH2, KLHL31, CACNA2D1, EPC1, UBN2, MBNL2, DENND1B, MIGA1, MTR, STX17, SLC49A4, KIAA0232, TTN, SOS2, ADRB2,
NUDT13, USO1, OXNAD1, LMBRD2, ZNF507, C6orf163, BCLAF3, KCNRG, TULP4, AOPEP, RP11-5N19.3, ZFYVE9, FSD1L, SLC60A2, RC3H1, ZNF235, FILIP1L, PPARA, ZNF644, KRR1, RP11-177N22.2, MAP3K4, PURA, STYX, MNAT1,
NR3C2, CEP192, YTHDC2, CRYBG3, ZNF41, MDN1, ZNF417, AC013461.1, BMP2KL, FYTTD1, DOP1A, SSH2, BKGD, AKAP6, EXOC8, ARHGAP10, CAMSAP2, ZNF253, HFM1, PCDHGB8P, LONP2, ZNF595, TUT4, AGTPBP1, PDSS1P1,
AMFR, RNF115, SOX6, MKRN5P, CEP70, KRABD2, GREB1L, GAPVD1, PCDHGA8, EXOC4, ZFP3, UNC13B, RP11-18B3.3, CNOT4, RORA, ERCC6L2, C3orf49, ZNF484, PCBD2, MYPN, SMG1P5, STRN3, DDX18P5, FBXO40, PATJ
